# ZGPAT (zinc finger CCCH-type and G-patch domain containing)

Organism: Homo sapiens
Source: TransmiR v3, ChIP-seq

Level 1: binding at a predicted promoter (134):
hsa-mir-564, hsa-mir-6784, hsa-mir-6730, hsa-mir-568, hsa-mir-4444-1, hsa-mir-3913-1, hsa-mir-3148, hsa-mir-6773, hsa-mir-1179, hsa-mir-608, hsa-mir-12119, hsa-mir-938, hsa-mir-1302-3, hsa-mir-129-2, hsa-mir-4754, hsa-mir-670, hsa-mir-153-2, hsa-mir-760, hsa-mir-5690, hsa-mir-1288, hsa-mir-1289-1, hsa-mir-130b, hsa-mir-6073, hsa-mir-626, hsa-mir-425,
hsa-mir-26b, hsa-mir-658, hsa-mir-4522, hsa-mir-4751, hsa-mir-6089-1, hsa-mir-4795, hsa-mir-191, hsa-mir-6825, hsa-mir-6736, hsa-mir-6505, hsa-mir-455, hsa-mir-618, hsa-mir-12136, hsa-mir-4520-2, hsa-mir-12122, hsa-mir-5692c-2, hsa-mir-604, hsa-mir-34a, hsa-mir-3913-2, hsa-mir-3609, hsa-mir-4696, hsa-mir-617, hsa-mir-7-3, hsa-mir-5787, hsa-mir-4706,
hsa-mir-10394, hsa-mir-1252, hsa-mir-4784, hsa-mir-5004, hsa-mir-4796, hsa-mir-5093, hsa-mir-595, hsa-mir-548f-3, hsa-mir-8075, hsa-mir-7-2, hsa-mir-1302-9, hsa-mir-4728, hsa-mir-106b, hsa-mir-4726, hsa-mir-5696, hsa-mir-219a-1, hsa-mir-3180-3, hsa-mir-3661, hsa-mir-3184, hsa-mir-12128, hsa-mir-6744, hsa-mir-6755, hsa-mir-7161, hsa-mir-3927, hsa-mir-3155a,
hsa-mir-335, hsa-mir-4285, hsa-mir-3678, hsa-mir-6770-2, hsa-mir-3921, hsa-mir-3180-4, hsa-mir-6835, hsa-mir-6753, hsa-mir-5693, hsa-mir-103a-2, hsa-mir-6080, hsa-mir-3150b, hsa-mir-93, hsa-mir-3180-1, hsa-mir-6511a-2, hsa-mir-4437, hsa-mir-6775, hsa-mir-25, hsa-mir-3064, hsa-mir-6083, hsa-mir-153-1, hsa-mir-1271, hsa-mir-4660, hsa-mir-21, hsa-mir-6859-2,
hsa-mir-6772, hsa-mir-10392, hsa-mir-101-2, hsa-mir-4793, hsa-mir-7976, hsa-mir-9986, hsa-mir-5047, hsa-mir-1301, hsa-mir-885, hsa-mir-3680-2, hsa-mir-6796, hsa-mir-3928, hsa-mir-4716, hsa-mir-10397, hsa-mir-12130, hsa-mir-3675, hsa-mir-26a-2, hsa-mir-4755, hsa-mir-4785, hsa-mir-301b, hsa-mir-6787, hsa-mir-6754, hsa-mir-5194, hsa-mir-3180-2, hsa-mir-7705,
hsa-mir-5707, hsa-mir-4678, hsa-mir-1302-2, hsa-mir-146b, hsa-mir-3137, hsa-mir-1302-10, hsa-mir-5002, hsa-mir-1538, hsa-mir-4734

Level 2: binding at a promoter supported by high-throughput data (237):
hsa-mir-4782, hsa-mir-6776, hsa-mir-499a, hsa-mir-6511b-2, hsa-mir-659, hsa-mir-1303, hsa-mir-4663, hsa-mir-5094, hsa-mir-4448, hsa-mir-591, hsa-mir-6801, hsa-mir-6789, hsa-mir-6803, hsa-mir-3692, hsa-mir-423, hsa-mir-4644, hsa-mir-4657, hsa-mir-6859-3, hsa-mir-3651, hsa-mir-4707, hsa-mir-6852, hsa-mir-1343, hsa-mir-3121, hsa-mir-5697, hsa-mir-3179-1,
hsa-mir-4315-2, hsa-mir-6741, hsa-mir-3181, hsa-mir-1914, hsa-mir-4639, hsa-mir-1908, hsa-mir-1825, hsa-mir-4765, hsa-mir-4503, hsa-mir-6804, hsa-mir-6781, hsa-mir-3614, hsa-mir-6125, hsa-mir-6865, hsa-mir-3192, hsa-mir-6751, hsa-mir-4727, hsa-mir-4742, hsa-mir-6766, hsa-mir-640, hsa-mir-6748, hsa-mir-4642, hsa-mir-5090, hsa-mir-544b, hsa-mir-5091,
hsa-mir-8077, hsa-mir-6824, hsa-mir-647, hsa-mir-1253, hsa-mir-4646, hsa-mir-4633, hsa-mir-4720, hsa-mir-578, hsa-mir-4438, hsa-mir-6862-2, hsa-mir-937, hsa-mir-4440, hsa-mir-664a, hsa-mir-6854, hsa-mir-7703, hsa-mir-6869, hsa-mir-5687, hsa-mir-320a, hsa-mir-6728, hsa-mir-1278, hsa-mir-1266, hsa-mir-6752, hsa-mir-6853, hsa-mir-6859-1, hsa-mir-580,
hsa-mir-611, hsa-mir-4467, hsa-mir-4744, hsa-mir-6512, hsa-mir-6802, hsa-mir-6838, hsa-mir-6890, hsa-mir-6812, hsa-mir-2467, hsa-mir-4470, hsa-mir-562, hsa-mir-3132, hsa-mir-3654, hsa-mir-7106, hsa-mir-6840, hsa-mir-941-5, hsa-mir-4504, hsa-mir-6759, hsa-mir-877, hsa-mir-4506, hsa-mir-4263, hsa-mir-5006, hsa-mir-630, hsa-mir-6850, hsa-mir-3646,
hsa-mir-30b, hsa-mir-1236, hsa-mir-324, hsa-mir-6844, hsa-mir-940, hsa-mir-6514, hsa-mir-550a-2, hsa-mir-4723, hsa-mir-340, hsa-mir-1273d, hsa-mir-6717, hsa-mir-6786, hsa-mir-4326, hsa-mir-1291, hsa-mir-4498, hsa-mir-3653, hsa-mir-922, hsa-mir-548d-1, hsa-mir-3179-4, hsa-mir-6743, hsa-mir-3163, hsa-mir-548k, hsa-mir-4647, hsa-mir-6877, hsa-mir-5000,
hsa-mir-5582, hsa-mir-4434, hsa-mir-1302-4, hsa-mir-589, hsa-mir-6843, hsa-mir-6506, hsa-mir-484, hsa-mir-4449, hsa-mir-5009, hsa-mir-6726, hsa-mir-558, hsa-mir-6761, hsa-mir-6832, hsa-mir-6770-1, hsa-mir-6780b, hsa-mir-3684, hsa-mir-3607, hsa-mir-3677, hsa-mir-6855, hsa-mir-6734, hsa-mir-30c-1, hsa-mir-6848, hsa-mir-6837, hsa-mir-6818, hsa-mir-3115,
hsa-mir-4485, hsa-mir-6866, hsa-mir-4453, hsa-mir-103a-1, hsa-mir-941-4, hsa-mir-593, hsa-mir-609, hsa-mir-762, hsa-mir-586, hsa-mir-4730, hsa-mir-6758, hsa-mir-3130-2, hsa-mir-1226, hsa-mir-1287, hsa-mir-5585, hsa-mir-6864, hsa-mir-6827, hsa-mir-636, hsa-mir-1322, hsa-mir-2909, hsa-mir-548ar, hsa-mir-643, hsa-mir-5001, hsa-mir-6878, hsa-mir-3680-1,
hsa-mir-6809, hsa-mir-3157, hsa-mir-6810, hsa-mir-7110, hsa-mir-2277, hsa-mir-628, hsa-mir-579, hsa-mir-761, hsa-mir-941-1, hsa-mir-6862-1, hsa-mir-4315-1, hsa-mir-375, hsa-mir-4651, hsa-mir-1292, hsa-mir-4422, hsa-mir-5089, hsa-mir-140, hsa-mir-6874, hsa-mir-1296, hsa-mir-941-2, hsa-mir-3146, hsa-mir-3662, hsa-mir-1539, hsa-mir-4721, hsa-mir-1227,
hsa-mir-3128, hsa-mir-6735, hsa-mir-6727, hsa-mir-943, hsa-mir-6816, hsa-mir-3140, hsa-mir-548o-2, hsa-mir-4685, hsa-mir-30e, hsa-mir-1256, hsa-mir-6516, hsa-mir-4804, hsa-mir-941-3, hsa-mir-33a, hsa-mir-1248, hsa-mir-6806, hsa-mir-491, hsa-mir-3150a, hsa-mir-588, hsa-mir-4655, hsa-mir-1909, hsa-mir-4515, hsa-mir-6780a, hsa-mir-548aw, hsa-mir-30d,
hsa-mir-7111, hsa-mir-4451, hsa-mir-1285-1, hsa-mir-320b-2, hsa-mir-4786, hsa-mir-632, hsa-let-7i, hsa-mir-6511a-1, hsa-mir-4512, hsa-mir-4441, hsa-mir-6770-3, hsa-mir-4774
